Phenotype: excessive scratching
Species: Mus musculus
Database: Mouse Genome Informatics, Mammalian Phenotype annotations of single-gene genotypes
Description: compulsive scraping of the skin, usually with the nails
Identifier: MP:0001412
Parent terms: is a stereotypic behavior; is a abnormal grooming behavior

Genes whose perturbation gives this phenotype (16):
- Atp2b4 (ATPase, Ca++ transporting, plasma membrane 4): Atp2b4<tm1Ges>/Atp2b4<tm1Ges> PMID:15178683
- Bdnf (brain derived neurotrophic factor): Bdnf<tm2(Ntf5)Jae>/Bdnf<tm2(Ntf5)Jae> PMID:10725924
- Bhlhe22 (basic helix-loop-helix family, member e22): Bhlhe22<tm1Meg>/Bhlhe22<tm1Meg> PMID:20346763; Bhlhe22<tm1Meg>/Bhlhe22<tm1Meg> PMID:22284184
- Cacna1c (calcium channel, voltage-dependent, L type, alpha 1C subunit): Cacna1c<tm2Itl>/Cacna1c<+> PMID:24371506
- Col17a1 (collagen, type XVII, alpha 1): Col17a1<tm1Tiin>/Col17a1<tm1Tiin> PMID:25310407
- Ctsl (cathepsin L): Ctsl<nkt>/Ctsl<nkt> PMID:10199917; Ctsl<nkt>/Ctsl<nkt> PMID:12163394
- Elp1 (elongator complex protein 1): Elp1<tm1.2Id>/Elp1<tm1.2Id> PMID:22922231; Elp1<tm1.1Id>/Elp1<tm1.2Id> PMID:22922231
- exf (exfoliative): exf/exf PMID:131843
- Grhl3 (grainyhead like transcription factor 3): Grhl3<tm2.1(F2rl1)Cgh>/Grhl3<+> PMID:21245842
- Mapt (microtubule-associated protein tau): Mapt<tm1(Mecp2)Jae>/Mapt<tm1(Mecp2)Jae> PMID:15069197
- Ndn (necdin, MAGE family member): Ndn<tm1.1Mus>/Ndn<+> PMID:11115855
- Nfkbiz (nuclear factor of kappa light polypeptide gene enhancer in B cells inhibitor, zeta): Nfkbiz<tm1Mamo>/Nfkbiz<tm1Mamo> PMID:15491998
- Noa (Naruto Otsuka atrichia): Noa/Noa<+>
- Prdm8 (PR domain containing 8): Prdm8<tm1Mci>/Prdm8<tm1Mci> PMID:22284184
- Rad23b (RAD23 homolog B, nucleotide excision repair protein): Rad23b<tm1Gvh>/Rad23b<tm1Gvh> PMID:11809813
- Tmem79 (transmembrane protein 79): Tmem79<ma>/Tmem79<ma> PMID:24060273
